microRNA set: GO0051968 positive regulation of synaptic transmission glutamatergic
Species: Mus musculus
Database: miEAA, miRWalk GO mature

microRNAs (18):
mmu-miR-301b-3p, mmu-miR-136-5p, mmu-miR-30e-5p, mmu-miR-199a-3p, mmu-miR-149-5p, mmu-miR-101a-3p, mmu-miR-30a-5p, mmu-miR-340-5p, mmu-miR-19b-3p, mmu-miR-7b-5p, mmu-miR-181a-5p, mmu-miR-223-3p, mmu-miR-297a-5p, mmu-miR-24-3p, mmu-miR-324-3p, mmu-miR-9-5p, mmu-miR-26a-5p, mmu-miR-758-3p
